# ZNF688 (zinc finger protein 688)

Organism: Homo sapiens
Source: ChEA3, ARCHS4 co-expression library
Content: the 300 genes whose expression follows the factor's most closely across public RNA-seq samples

Co-expressed genes (300):
SPATA4 HMGN1P14 SHOX MTHFD2P1 RAB12 TNFSF13B PCDHB1 SLC60A2P1 RPS3AP46 BTBD7P1 CDKL1 GDPGP1 PCNX2 APOOL SULT1A1 RPS6KA6 BCDIN3D MARVELD2 PDGFA LYPD4 RPSAP48 GPR35 HEPACAM NEUROD2 PPARA
NEK8 GPR85 AFMID SLC25A48 ZNF414 CPEB1 ZNF333 PGBD4 CNR2 LRRC37A SPATA17 HS3ST1 HTATSF1P1 CD47 KCNJ2 RBM22P2 SCUBE1 ALG14 KLLN DPP6 RHD CACNA1A BPNT1 EMX2 NOG
SLC25A45 TRIM72 ZNF66 DCUN1D3 VRK3 FGF8 NTNG1 LIPH PDZD7 SFI1 MYO3B LRTM1 SUZ12P1 RPGRIP1 KCNJ3 ZSWIM1 CNNM2 NABP1 ARID3A SCYL3 FAM124A PPIL6 PLD5 ZNF26 SCLY
MIX23 PDE11A GPLD1 IRF2BPL HNRNPA1P54 PTGIR TTC39C SLITRK5 TRIM41 LIN52 LPIN3 EEF1A1P31 MYO15A RNASEH2B CFAP251 MIXL1 PLEKHA3 RAD54L2 IGHD1-1 IGHD1-14 IGHD1-20 IGHD1-26 IGHD1-7 IGHD1OR15-1A IGHD1OR15-1B
IGHD2-21 IGHD4-11 IGHD4-17 IGHD4-23 IGHD4-4 IGHD4OR15-4A IGHD4OR15-4B IGHD5-12 IGHD5-18 IGHD5-24 IGHD5-5 IGHD5OR15-5A IGHD5OR15-5B IGHD6-13 IGHD6-19 IGHD6-25 IGHD6-6 IGHD7-27 IGHVIII-22-2 TRBD1 TRDD1 TRDD2 TRDD3 NMTRS-TGA3-1 TRIM60P10Y
ELOCP4 KCNJ15 UBTFL9 IGHD3OR15-3A IGHD3OR15-3B TSPY21P ELOCP13 KRTAP5-14P ZNG1C MARCKSL1P2 ZNG1E YWHAEP2 ZNF320 TSPY16P USF1 MTND3P3 IGHD2OR15-2A IGHD2OR15-2B RPS2P45 ARHGEF26 RNF122 EYA1 ZNF578 ELOCP9 CDY8P
CEP43 SYT12 PPM1N FADS3 MAST4 APOBEC3D ZNHIT1 NIFKP4 DNASE1 SLITRK4 MTND3P20 MARVELD3 GBP1P1 NMD3 NDUFV3 EFR3B MOGAT3 USP8 HNRNPA1P40 SLC2A4 KAT7 DNMT3A METTL2A FKBP9P1 IGKV2D-36
ELOCP10 ELOCP34 SENP2 BTN3A2 CSF2RA ERCC4 RAD52 CICP27 VDAC1P8 MAFF TFAP4 LRRC69 RSRC1 GCM1 PAQR7 ZNF70 PITX1 PTGR3 FBXL17 USP27X COMMD4 TIMM50 CRIPTOP1 ZC3H8 SRGAP1
SCIN ADRB1 ZNF557 AP1M1 USP9YP24 BRK1P2 U2AF1L4 GFOD1 ZBTB20 FAM184B RGS16 ATAD3C MMAB OSBPL6 UBTFL11 RPLP0P2 SYT14 CA5A LCMT2 IGHVII-67-1 ZBTB8B SDC3 DAW1 BAP1 ZBTB8A
SENP5 CACNA1D RBMY2UP CCNI2 UBE2V1P7 GMFB CRB1 SLITRK2 NEUROD1 ELOCP17 CCBE1 DNAJB5P1 CDC42SE1 FIS1 CELF5 TMEM68 ANKS1B PLAG1 NAALADL2 MYADML PIAS2 IBA57 STPG1 TLCD2 GON4L
MEMO1 ARHGEF10 POU2F3 SERAC1 PPIAL4G RHOXF2B ZNF302 SENP7 THRB GANAB GTF2H5 ANKS4B GJD2 PRRG3 MTCYBP18 NPFFR1 TSLIG1 CRIPT MIA2 PIGX SCAND2P BLTP2 YIPF4 ABHD17AP7 TOX4
ZNF493 ZNF891 MS4A10 ZNF527 SP100 LRAT WNT3 EIF4G1 MED19 PPM1K MAS1 FEM1A CCNDBP1 KXD1 ZNF284 GTF2IRD2 RPL32P3 CANX GSTO2 TTC17 EMP2 RILPL1 FAM76A ELOCP11 ELOCP16
